Set: XRCC6BP1
Species: Homo sapiens
Database: Enrichr library BioPlex 2017
Set type: proteins that physically interact with the named protein or belong to its complex
Resource: http://bioplex.hms.harvard.edu/

Genes (10):
ATG7, BACH1, CD79A, CHST12, CSPP1, EEF1D, HLA-E, NUP35, PROZ, TIMCC
